Set: PMC7004536 F3
Species: Homo sapiens
Database: Enrichr library PFOCR Pathways 2023
Study: PMC7004536
Set type: genes read from a pathway figure of a published paper
Resource: https://pfocr.wikipathways.org/

Genes (37):
AK1, AKT1, ALK, ARID1A, ARID1B, ARID2, ATM, BRAF, CCND1, CCNE1, CDK4, CDKN2A, EGFR, ERBB2, HRAS, KRAS, MAP2K1, MDM2, MET, MTOR, NF1, NRAS, PIK3CA, PIK3R1, PTEN,
RB1, RBM10, RET, RIT1, ROS1, SETD2, SMARCA4, STK11, TP53, TSC1, TSC2, U2AF1
